periosteum
Homo sapiens, TISSUES (Jensen lab), knowledge channel; confidence from 1 to 5

The dense fibrous membrane covering the surface of bones except at the joints and serving as an attachment for muscles and tendons.

Identifier: BTO:0001022
Parent terms: part of bone
Child terms with annotated genes: osteogenic cell (15)
Aspect: BrendaTissueOBO

Genes annotated directly: confidence 4, UniProtKB-RC (15):
- ATP2B1 (ATPase plasma membrane Ca2+ transporting 1)
- CCL28 (C-C motif chemokine ligand 28)
- CUEDC2 (CUE domain containing 2)
- DBN1 (drebrin 1)
- DLX5 (distal-less homeobox 5)
- ITGA11 (integrin subunit alpha 11)
- ITGA7 (integrin subunit alpha 7)
- LRP5 (LDL receptor related protein 5)
- MSX2 (msh homeobox 2)
- NAA15 (N-alpha-acetyltransferase 15, NatA auxiliary subunit)
- OMD (osteomodulin)
- RUNX2 (RUNX family transcription factor 2)
- TM4SF19 (transmembrane 4 L six family member 19)
- XRCC5 (X-ray repair cross complementing 5)
- XRCC6 (X-ray repair cross complementing 6)
